Phenotype: myotome
Species: Danio rerio
Database: ZFIN single-gene phenotypes, by affected structure or process
Description: Muscle that develops from somite and gives rise to body wall muscle masses.
Identifier: ZFA:0001056
Synonyms: myomeres
Parent terms: is a anatomical entity; is a muscle; part of trunk musculature
Child terms with annotated genes: myotome somite 7 (1); hypaxial myotome region (3); myoseptum (102)
Aspect: zebrafish anatomy

Genes whose perturbation gives this phenotype (169):
- dok7b: (neuromuscular junction decreased size) WT + MO2-dok7b ZDB-PUB-100223-5; (neuromuscular junction decreased amount) WT + MO2-dok7b ZDB-PUB-100223-5; (slow muscle cell misaligned with myotome slow muscle cell) WT + MO2-dok7b ZDB-PUB-100223-5; 1 more
- pxna: (malformed) pxna<sny6500/sny6500> ZDB-PUB-170321-14; (malformed) WT + MO1-pxna ZDB-PUB-170321-14; (muscle tendon junction decreased amount) WT + MO1-pxna ZDB-PUB-170321-14
- iqce: (mislocalised) AB + MO1-iqce ZDB-PUB-190925-14
- mecp2 (methyl CpG binding protein 2): (presynaptic density increased amount) WT + MO3-mecp2 ZDB-PUB-170404-4; (neuromuscular junction increased distribution) WT + MO3-mecp2 ZDB-PUB-170404-4
- med14: (skeletal muscle cell malformed) med14<m628/m628> + MO1-med14 ZDB-PUB-150317-4
- pikfyve: (vacuolated) pikfyve<cq92/cq92> (AB) ZDB-PUB-210429-6
- disc1: (U-shaped) WT + MO5-disc1 ZDB-PUB-110901-1; (U-shaped) disc1<fh291/fh291> (AB) ZDB-PUB-110901-1
- mymk: (fast muscle cell disorganized) AB + MO2-mymk ZDB-PUB-170707-4; (fast muscle cell disorganized) mymk<cl201/cl201> (AB) ZDB-PUB-170707-4; (fast muscle cell decreased amount) AB + MO3-mymk ZDB-PUB-170707-4; 1 more
- dmd: (refractivity) dmd<tj7/tj7> ZDB-PUB-970210-34; (degenerate) dmd<tj7/tj7> ZDB-PUB-970210-34; (skeletal muscle myofibril increased fragility) dmd<ta222a/ta222a> ZDB-PUB-140513-91; 24 more
- gli2a: (malformed) WT + MO2-gli2a ZDB-PUB-110429-22
- sne: (refractivity) sne<tt253/tt253> ZDB-PUB-970210-34
- wdr11: (decreased amount) AB/TL + MO2-wdr11 ZDB-PUB-171222-2; (decreased amount) AB/TL + MO1-wdr11 ZDB-PUB-171222-2
- nphs1: (muscle cell decreased length) WT + MO1-nphs1 ZDB-PUB-090601-5; (decreased width) WT + MO1-nphs1 ZDB-PUB-090601-5; (malformed) WT + MO1-nphs1 ZDB-PUB-090601-5
- golgb1: (non-motile cilium increased length) hsc5Tg + MO2-golgb1 ZDB-PUB-170527-6; (cilium assembly process quality) hsc5Tg + MO2-golgb1 ZDB-PUB-170527-6
- st8sia3: (decreased length) WT + MO1-st8sia3 ZDB-PUB-080227-20; (myofibril disorganized) WT + MO1-st8sia3 ZDB-PUB-080227-20
- unm_tg248c: (refractivity) unm_tg248c<tg248c/tg248c> ZDB-PUB-970210-34
- lpin1a: (shape) AB + MO2-lpin1a ZDB-PUB-210120-2
- popdc3: (dystrophic) WT + MO1-popdc3 + MO3-popdc3 ZDB-PUB-191015-17; (morphology) WT + MO1-popdc3 + MO3-popdc3 ZDB-PUB-191015-17
- ripply1: (morphology) ripply1<sud101/sud101> ZDB-PUB-180609-15
- cct8: (skeletal muscle cell has fewer parts of type skeletal muscle cell skeletal muscle myofibril) cct8<mn30Gt/mn30Gt> ZDB-PUB-180111-12
- casr: (morphology) WT + MO1-casr ZDB-PUB-130825-2
- nup210: (apoptotic process increased occurrence) TL + MO1-nup210 ZDB-PUB-170913-8
- rxylt1: (sarcolemma broken) WT + MO1-rxylt1 ZDB-PUB-160501-5
- hem: (refractivity) hem<tt227b/tt227b> ZDB-PUB-970210-34; (refractivity) hem<tt286b/tt286b> ZDB-PUB-970210-34
- lmod3: (sarcomere organization decreased process quality) lmod3<sa13018/sa13018> (TU) ZDB-PUB-220212-10; (peripheral region has extra parts of type myotome protein-containing complex) lmod3<sa13018/sa13018> (TU) ZDB-PUB-220212-10; (myofibril assembly decreased process quality) lmod3<sa13018/sa13018> (TU) ZDB-PUB-220212-10; 10 more
- capza1b: (striated muscle thin filament mislocalised) capza1b<pc56/pc56>; pc21Tg; pc22Tg ZDB-PUB-220212-10; (skeletal muscle myofibril disorganized) capza1b<pc56/pc56>; pc21Tg; pc22Tg ZDB-PUB-220212-10; (myofibril assembly decreased process quality) capza1b<pc56/pc56>; pc21Tg; pc22Tg ZDB-PUB-220212-10; 10 more
- col15a1b: (extracellular matrix absent) AB/TU + MO2-col15a1b ZDB-PUB-160305-13; (medial side decreased amount) col15a1b<sa12573/+> ZDB-PUB-160305-13; (atrophied) AB/TU + MO2-col15a1b ZDB-PUB-160305-13; 7 more
- plxnb1a: (CaP motoneuron hypoplastic) WT + MO1-plxnb1a ZDB-PUB-081217-16
- chata: (acetylcholine-gated channel complex increased distribution) WT + MO2-chata ZDB-PUB-150908-8; (regulation of synaptic transmission, cholinergic decreased process quality) WT + MO2-chata ZDB-PUB-150908-8; (acetylcholine-gated channel complex increased area) WT + MO2-chata ZDB-PUB-150908-8; 1 more
- scube2: (U-shaped) scube2<ty97/ty97> ZDB-PUB-970210-13
- sml: (refractivity) sml<tg252/tg252> ZDB-PUB-970210-34; (degenerate) sml<tt279b/tt279b> ZDB-PUB-970210-34; (degenerate) sml<tg252/tg252> ZDB-PUB-970210-34; 1 more
- lamb1a: (muscle tendon junction morphology) lamb1a<unspecified/unspecified> ZDB-PUB-081008-13; (shape) WT + MO1-lamb1a ZDB-PUB-081008-13; (shape) lamb1a<tg210/tg210> ZDB-PUB-100625-14; 2 more
- col22a1: (dystrophic) AB/TU + MO2-col22a1 ZDB-PUB-131119-10; (muscle tendon junction malformed) AB/TU + MO2-col22a1 ZDB-PUB-131119-10; (U-shaped) AB/TU + MO2-col22a1 ZDB-PUB-131119-10; 1 more
- chrna1: (dorsal-ventral axis increased size) chrna1<b107/b107> ZDB-PUB-050920-12; (increased size) chrna1<b107/b107> ZDB-PUB-050920-12
- styxl2: (skeletal muscle cell disorganized) styxl2<y241Et/y241Et>; s1999tTg (TL) ZDB-PUB-131204-8
- grna: (acetylcholine-gated channel complex disorganized) ml2Tg + MO4-grna ZDB-PUB-170331-2; (acetylcholine-gated channel complex mislocalised) ml2Tg + MO4-grna ZDB-PUB-170331-2
- tardbpb: (neuromuscular junction development decreased occurrence) tardbpb<fh301/fh301> ZDB-PUB-181127-39
- smn1: (neuromuscular junction physical object quality) smn1<fh229/fh229> ZDB-PUB-090716-19; (neuromuscular junction physical object quality) smn1<fh230/fh230> ZDB-PUB-090716-19; (neuromuscular junction physical object quality) smn1<fh231/fh231> ZDB-PUB-090716-19
- ppargc1a: (skeletal muscle cell morphology) WT + MO1-ppargc1a + MO2-ppargc1a ZDB-PUB-071118-40
- washc4: (skeletal muscle cell has extra parts of type skeletal muscle cell vesicle) WT + MO1-washc4 ZDB-PUB-180717-4
- itgb1b: (increased amount) itgb1b<pc35/pc35> (TU) ZDB-PUB-181220-11; (spatial pattern) itgb1b<pc35/pc35> (TU) ZDB-PUB-181220-11; (muscle cell decreased amount) itgb1b<pc35/pc35> (TU) ZDB-PUB-181220-11; 9 more
- orai1b: (myofibril detached from vertical myoseptum) WT + MO2-orai1b ZDB-PUB-120207-7
- mylpfa: (decreased height) mylpfa<oz30/oz30>; fb121Tg; fb122Tg; i104Tg (AB) ZDB-PUB-200728-9
- apobec2b: (malformed) AB + MO1-apobec2b ZDB-PUB-100511-4; (malformed) AB + MO2-apobec2b ZDB-PUB-100511-4
- tcf15: (shape) tcf15<stl159/stl159> ZDB-PUB-220714-5; (skeletal muscle cell disorganized) tcf15<stl159/stl159> ZDB-PUB-220714-5
- scxa: (decreased volume) scxa<kg170/kg170> (AB) ZDB-PUB-190518-9
- rnf213a: (has extra parts of type muscle pioneer) WT + MO2-rnf213a ZDB-PUB-151105-6; (has extra parts of type muscle pioneer) nkgSA2AzGFF598AGt; nkuasrfp1aTg + MO2-rnf213a ZDB-PUB-151105-6; (fast muscle cell loose) nkgSA2AzGFF598AGt; nkuasrfp1aTg + MO2-rnf213a ZDB-PUB-151105-6; 1 more
- slw: (refractivity) slw<tl225b/tl225b> ZDB-PUB-970210-34
- fub: (refractivity) fub<ta51b/ta51b> ZDB-PUB-970210-34; (lacks all parts of type skeletal muscle cell myofibril) fub<tu44a/tu44a> ZDB-PUB-970210-34; (refractivity) fub<tu44a/tu44a> ZDB-PUB-970210-34; 1 more
- trip4: (neuromuscular junction decreased size) WT + MO1-trip4 ZDB-PUB-160301-4; (myofibril disorganized) WT + MO1-trip4 ZDB-PUB-160301-4
- rbm8a: (U-shaped) rbm8a<oz36/oz36> ZDB-PUB-200606-31
- tardbpa (TAR DNA binding protein a): (neuromuscular junction development decreased occurrence) tardbpa<udm104/udm104> ZDB-PUB-181127-39
- tcap: (T-tubule decreased amount) WT + MO3-tcap ZDB-PUB-090819-2; (T-tubule mislocalised) WT + MO3-tcap ZDB-PUB-090819-2; (malformed) WT + MO3-tcap ZDB-PUB-090819-2
- fapz: (refractivity) fapz<ta218/ta218> ZDB-PUB-970210-34; (refractivity) fapz<tc222/tc222> ZDB-PUB-970210-34
- cct3: (skeletal muscle cell has fewer parts of type skeletal muscle cell skeletal muscle myofibril) cct3<sa1761/sa1761> ZDB-PUB-180111-12
- smyhc1: (decreased length) smyhc1<stl584/stl584> ZDB-PUB-201006-8; (decreased length) smyhc1<stl584/+> ZDB-PUB-201006-8
- chrnd: (skeletal muscle cell atrophied) chrnd<sb13/sb13> (TU) ZDB-PUB-131119-31
- tcp1: (skeletal muscle cell has fewer parts of type skeletal muscle cell skeletal muscle myofibril) tcp1<hi3564Tg/hi3564Tg> ZDB-PUB-180111-12
- ldb3a: (condensed) WT + MO1-ldb3a ZDB-PUB-060921-23; (deformed) WT + MO1-ldb3a ZDB-PUB-060921-23
- unc45b: (malformed) unc45b<sb60/sb60>; zf13Tg (AB) ZDB-PUB-100511-4
- vangl2: (decreased length) vangl2<m209/m209> ZDB-PUB-070210-25
- pomt1 (protein-O-mannosyltransferase 1): (basement membrane structurally discontinuous) pomt1<sa14667/sa14667> (AB) ZDB-PUB-240126-13
- gpc4: (decreased length) gpc4<m119/m119> ZDB-PUB-070210-25
- padi2: (neuromuscular junction increased amount) padi2<uwm44/uwm44> ZDB-PUB-200426-14
- etfdh (electron transfer flavoprotein dehydrogenase): (neuromuscular junction decreased amount) etfdh<p6di/p6di> ZDB-PUB-091221-31
- flii: (fast muscle cell physical object quality) flii<mi372/mi372> ZDB-PUB-110523-19; (fast muscle cell decreased functionality) WT + MO1-flii ZDB-PUB-110523-19
- meox1: (slow muscle cell decreased amount) meox1<tm26/tm26> ZDB-PUB-070212-14; (fast muscle cell decreased amount) meox1<tm26/tm26> ZDB-PUB-070212-14
- dysf: (skeletal muscle fiber development decreased process quality) AB + MO6-dysf ZDB-PUB-200225-32; (skeletal muscle myofibril disorganized) AB + MO6-dysf ZDB-PUB-200225-32
- esrra: (decreased amount) WT + MO3-esrra + MO4-esrra ZDB-PUB-151216-21; (increased amount) WT + MO3-esrra + MO4-esrra ZDB-PUB-151216-21; (striated muscle cell differentiation decreased occurrence) WT + MO3-esrra + MO4-esrra ZDB-PUB-151216-21
- tur: (refractivity) tur<tt272a/tt272a> ZDB-PUB-970210-34; (refractivity) tur<tm158/tm158> ZDB-PUB-970210-34; (refractivity) tur<tu216/tu216> ZDB-PUB-970210-34; 20 more
- naa15b: (shape) WT + MO1-naa15b + MO4-tp53 ZDB-PUB-181207-2; (compartment boundary broken) WT + MO1-naa15b + MO4-tp53 ZDB-PUB-181207-2; (compartment boundary morphology) WT + MO1-naa15b + MO4-tp53 ZDB-PUB-181207-2
- hspg2: (shape) WT + MO1-hspg2 ZDB-PUB-080429-1; (morphology) WT + MO3-hspg2 ZDB-PUB-080429-1; (vacuolated) WT + MO3-hspg2 ZDB-PUB-080429-1
- fars2: (C-shaped) AB + MO2-fars2 ZDB-PUB-220708-3; (C-shaped) AB + MO1-fars2 ZDB-PUB-220708-3
- col6a4a: (compartment boundary morphology) WT + MO1-col6a4a ZDB-PUB-150913-3
- sufu: (increased distribution) WT + MO1-sufu ZDB-PUB-140213-12
- chchd10: (slow muscle cell decreased area) chchd10<mg4/mg4> (TL) ZDB-PUB-240912-7; (fast muscle cell decreased area) chchd10<mg4/mg4> (TL) ZDB-PUB-240912-7; (neuromuscular junction development, skeletal muscle fiber decreased process quality) chchd10<mg4/mg4> (TL) ZDB-PUB-240912-7
- dnm1a: (skeletal muscle myoblast increased amount) AB + MO2-dnm1a + MO4-tp53 ZDB-PUB-230410-43; (skeletal muscle myoblast increased amount) AB + MO1-dnm1a + MO4-tp53 ZDB-PUB-230410-43
- acta1b: (skeletal muscle cell has fewer parts of type skeletal muscle cell skeletal muscle myofibril) pc21Tg; pc22Tg + MO1-acta1b ZDB-PUB-180111-12; (skeletal muscle cell has fewer parts of type skeletal muscle cell skeletal muscle myofibril) WT + MO1-acta1b ZDB-PUB-180111-12
- lamb2: (refractivity) lamb2<te234/te234> ZDB-PUB-970210-34; (skeletal muscle cell degeneration) lamb2<tm272a/tm272a> ZDB-PUB-090914-39; (refractivity) lamb2<tz212/tz212> ZDB-PUB-970210-34; 11 more
- col6a2: (compartment boundary morphology) WT + MO1-col6a2 ZDB-PUB-150913-3
- vcp: (skeletal muscle malformed) WT + MO4-vcp ZDB-PUB-180717-4; (skeletal muscle malformed) WT + MO3-vcp ZDB-PUB-180717-4; (muscle cell disorganized) WT + MO3-vcp ZDB-PUB-220625-16; 3 more
- hsp90aa1.1: (refractivity) hsp90aa1.1<tu44c/tu44c> ZDB-PUB-970210-34; (refractivity) hsp90aa1.1<tm201/tm201> ZDB-PUB-970210-34; (myofibril disorganized) WT + MO4-hsp90aa1.1 ZDB-PUB-080209-1; 5 more
- dld: (actin filament increased length) dld<tr233/tr233> ZDB-PUB-080902-14; (myosin filament disorganized) dld<tr233/tr233> ZDB-PUB-080902-14
- naa15a: (shape) WT + MO1-naa15a + MO4-tp53 ZDB-PUB-181207-2; (compartment boundary morphology) WT + MO1-naa15a + MO4-tp53 ZDB-PUB-181207-2; (compartment boundary broken) WT + MO1-naa15a + MO4-tp53 ZDB-PUB-181207-2; 2 more
- pxnb: (malformed) pxnb<sny7100/sny7100> ZDB-PUB-170321-14
- chac1: (shape) AB + MO1-chac1 ZDB-PUB-190614-4; (morphology) AB + MO1-chac1 ZDB-PUB-190614-4; (muscle cell disorganized) AB + MO1-chac1 ZDB-PUB-190614-4
- buf: (refractivity) buf<ts215/ts215> ZDB-PUB-970210-34; (refractivity) buf<ti209/ti209> ZDB-PUB-970210-34; (refractivity) buf<ts246/ts246> ZDB-PUB-970210-34; 2 more
- fer1l6 (fer-1 like family member 6): (skeletal muscle myofibril bent) WT + MO1-fer1l6 ZDB-PUB-181206-11; (morphology) WT + MO1-fer1l6 ZDB-PUB-181206-11; (morphology) fer1l6<sa16199/sa16199> ZDB-PUB-181206-11; 1 more
- cct4: (skeletal muscle cell has fewer parts of type skeletal muscle cell skeletal muscle myofibril) cct4<pc34/pc34> ZDB-PUB-180111-12
- ilk: (refractivity) ilk<hu801/hu801> ZDB-PUB-120807-39
- rb1cc1: (autophagy decreased frequency) rb1cc1<jt1/jt1> ZDB-PUB-161108-6
- hhatla: (disorganized) WT + MO1-hhatla ZDB-PUB-201020-4
- tgfbi: (myofibril detached from myotome myofibril) zf13Tg + MO1-tgfbi + MO2-tgfbi ZDB-PUB-090106-1; (myofibril detached from myotome myofibril) zf13Tg + MO1-tgfbi ZDB-PUB-090106-1; (myofibril decreased thickness) WT + MO2-tgfbi ZDB-PUB-090106-1; 1 more
- musk (muscle, skeletal, receptor tyrosine kinase): (neuromuscular junction decreased amount) WT + MO2-musk ZDB-PUB-100223-5; (extracellular matrix absent) musk<tbb72/tbb72>; ml2Tg ZDB-PUB-160305-13
- col6a1: (muscle tendon junction structure) AB + MO2-col6a1 ZDB-PUB-100330-28; (muscle tendon junction structure) AB + MO1-col6a1 ZDB-PUB-100330-28
- cct2: (skeletal muscle cell has fewer parts of type skeletal muscle cell skeletal muscle myofibril) cct2<hi1269Tg/hi1269Tg> ZDB-PUB-180111-12
- hmgcra: (skeletal muscle cell morphology) WT + MO1-hmgcra + MO2-hmgcra ZDB-PUB-071118-40
- dag1 (dystroglycan 1): (muscle cell detached from myotome muscle tendon junction) WT + MO1-dag1 ZDB-PUB-121120-13; (muscle tendon junction disorganized) WT + MO1-dag1 ZDB-PUB-121120-13; (refractivity) dag1<hu3072/hu3072> ZDB-PUB-120807-39; 4 more
- asb11: (cell population proliferation decreased process quality) asb11<zf210/zf210> ZDB-PUB-120423-3
- cxcl12a: (cellular quality) WT + MO4-cxcl12a ZDB-PUB-070212-29
- magoh: (U-shaped) magoh<oz37/oz37> ZDB-PUB-200606-31
- slp: (has fewer parts of type skeletal muscle cell myofibril) slp<tq235c/tq235c> ZDB-PUB-970210-34; (refractivity) slp<tq235c/tq235c> ZDB-PUB-970210-34
- strn3: (skeletal muscle myofibril disorganized) strn3<pc45/pc45>; pc21Tg; pc22Tg ZDB-PUB-220624-17; (skeletal muscle myofibril decreased diameter) strn3<pc45/pc45>; pc21Tg; pc22Tg ZDB-PUB-220624-17
- gars1: (synaptic vesicle spatial pattern) WT + MO3-gars1 ZDB-PUB-220401-11; (synaptic vesicle decreased distribution) WT + MO3-gars1 ZDB-PUB-220401-11; (neuromuscular junction of skeletal muscle fiber spatial pattern) WT + MO3-gars1 ZDB-PUB-220401-11; 3 more
- tars2: (skeletal muscle cell decondensed) NHGRI-1 + MO1-tars2 ZDB-PUB-230716-47
- cd38: (decreased width) AB + MO1-cd38 + MO4-tp53 ZDB-PUB-181118-20
- tango2 (transport and golgi organization 2 homolog (Drosophila)): (disorganized) tango2<bwg211/bwg211> ZDB-PUB-230814-51
- itga6a: (muscle cell increased length) WT + MO1-itga6a + MO2-itga6a ZDB-PUB-121120-13; (muscle tendon junction malformed) WT + MO1-itga6a + MO2-itga6a ZDB-PUB-121120-13; (muscle cell increased length) WT + MO1-itga6a + MO2-itga6a + MO9-tp53 ZDB-PUB-121120-13; 4 more
- popdc2: (myofibril decreased amount) WT + MO1-popdc2 ZDB-PUB-120202-12; (myofibril distributed) WT + MO1-popdc2 ZDB-PUB-120202-12; (muscle tendon junction structure) WT + MO1-popdc2 ZDB-PUB-120202-12; 8 more
- tpcn2: (decreased width) WT + MO1-tpcn2 + MO2-tpcn2 + MO4-tp53 ZDB-PUB-170410-9; (decreased width) WT + MO1-tpcn2 + MO4-tp53 ZDB-PUB-170410-9; (decreased width) tpcn2<dhkz1a/dhkz1a> (AB/TU) ZDB-PUB-170410-9; 2 more
- dus: (refractivity) dus<tq250/tq250> ZDB-PUB-970210-34; (has fewer parts of type skeletal muscle cell myofibril) dus<tq250/tq250> ZDB-PUB-970210-34
- borcs8: (neuromuscular junction development decreased occurrence) AB/TL + CRISPR1-borcs8 + CRISPR2-borcs8 + CRISPR3-borcs8 ZDB-PUB-231222-5; (neuromuscular junction morphology) AB/TL + CRISPR1-borcs8 + CRISPR2-borcs8 + CRISPR3-borcs8 ZDB-PUB-231222-5; (decreased size) AB/TL + CRISPR1-borcs8 + CRISPR2-borcs8 + CRISPR3-borcs8 ZDB-PUB-231222-5
- smo: (morphology) smo<unspecified/unspecified> ZDB-PUB-080915-14
- sema5a: (CaP motoneuron hypoplastic) WT + MO1-sema5a ZDB-PUB-081217-16
- lama2: (structure) WT + MO1-lama2 ZDB-PUB-070427-21; (decreased size) lama2<cl501/cl501> (AB) ZDB-PUB-120907-20; (refractivity) lama2<teg15a/teg15a> ZDB-PUB-120807-39; 16 more
- atcaya: (malformed) WT + MO1-atcaya ZDB-PUB-150908-8; (neuromuscular junction of skeletal muscle fiber area) WT + MO2-atcaya ZDB-PUB-150908-8; (regulation of synaptic transmission, cholinergic decreased process quality) WT + MO1-atcaya ZDB-PUB-150908-8; 6 more
- lmna: (slow muscle cell undulate) WT + MO3-lmna ZDB-PUB-110512-13; (slow muscle cell decreased amount) WT + MO5-lmna ZDB-PUB-110512-13
- ik: (increased amount) ik<zf3518/zf3518> ZDB-PUB-210402-1
- ryr1b: (fast muscle cell decreased functionality) WT + MO4-ryr1b ZDB-PUB-110523-19
- col15a1a: (U-shaped) WT + MO1-col15a1a ZDB-PUB-080306-3
- tbx6: (shape) tbx6<te314a/te314a> ZDB-PUB-970210-13; (compartment boundary amorphous) tbx6<sa38869/sa38869> ZDB-PUB-201002-172; (decreased size) tbx6<ti1/ti1> ZDB-PUB-150301-4; 3 more
- chchd2: (slow muscle cell decreased area) chchd2<mg3/mg3> (TL) ZDB-PUB-240912-7; (fast muscle cell decreased area) chchd2<mg3/mg3> (TL) ZDB-PUB-240912-7
- ttn.1 (titin, tandem duplicate 1): (sarcomere spatial pattern) ttn.1<xu066/xu066> ZDB-PUB-161113-4
- ddx39ab: (disorganized) ddx39ab<nju203Gt/nju203Gt> ZDB-PUB-180418-14
- plekho1b: (U-shaped) WT + MO1-plekho1b ZDB-PUB-120507-4
- plxnb1b: (CaP motoneuron hypoplastic) WT + MO1-plxnb1b ZDB-PUB-081217-16
- nop56: (nerve decreased branchiness) nop56<sa12582/sa12582> ZDB-PUB-220827-10
- ruz: (refractivity) ruz<tk258/tk258> ZDB-PUB-970210-34; (degenerate) ruz<tk258/tk258> ZDB-PUB-970210-34
- pik3c3: (vesicle decreased amount) pik3c3<zf2160/zf2160>; zf2159Tg ZDB-PUB-180708-1; (vesicle decreased amount) pik3c3<zf2161/zf2161>; zf2159Tg ZDB-PUB-180708-1
- spns1: (skeletal muscle cell increased amount) spns1<hi891Tg/hi891Tg> ZDB-PUB-211130-12; (muscle tendon junction disorganized) spns1<hi891Tg/hi891Tg> ZDB-PUB-211130-12; (skeletal muscle cell detached from vertical myoseptum muscle tendon junction) spns1<hi891Tg/hi891Tg> ZDB-PUB-211130-12; 6 more
- aclya: (neuromuscular junction of skeletal muscle fiber area) WT + MO1-aclya ZDB-PUB-150908-8; (regulation of synaptic transmission, cholinergic decreased process quality) WT + MO1-aclya ZDB-PUB-150908-8; (acetylcholine-gated channel complex increased area) WT + MO1-aclya ZDB-PUB-150908-8; 1 more
- grk3 (G protein-coupled receptor kinase 3): (fast muscle cell absent) grk3<i283/i283> ZDB-PUB-160427-5; (muscle pioneer absent) grk3<i283/i283> ZDB-PUB-160427-5
- sky: (refractivity) sky<ts254/ts254> ZDB-PUB-970210-34
- desma: (decreased amount) desma<kg97/kg97> (AB) ZDB-PUB-210407-73; (decreased distribution) desma<kg97/kg97> (AB) ZDB-PUB-210407-73
- bmpr1ba: (cellular quality) WT + MO2-bmpr1ba ZDB-PUB-110131-22
- fkrp: (myofibril refractivity) AB + MO3-fkrp ZDB-PUB-091215-30; (degenerate) AB + MO3-fkrp ZDB-PUB-190809-1; (myofibril refractivity) AB + MO2-fkrp ZDB-PUB-091215-30; 7 more
- glra1 (glycine receptor, alpha 1): (atrophied) glra1<udm105/udm105> ZDB-PUB-190507-20
- mah: (refractivity) mah<tm127b/tm127b> ZDB-PUB-970210-34
- lamc1: (muscle tendon junction malformed) lamc1<wi390Tg/wi390Tg> ZDB-PUB-121120-13; (U-shaped) lamc1<ti263a/ti263a> ZDB-PUB-100625-14; (shape) WT + MO3-lamc1 ZDB-PUB-081008-13; 6 more
- unm_te252: (refractivity) unm_te252<te252/te252> ZDB-PUB-970210-34
- unm_tm271b: (refractivity) unm_tm271b<tm271b/tm271b> ZDB-PUB-970210-34
- unm_tj254: (refractivity) unm_tj254<tj254/tj254> ZDB-PUB-970210-34
- dpf3: (malformed) WT + MO1-dpf3 ZDB-PUB-080908-6; (skeletal muscle cell disorganized) WT + MO1-dpf3 ZDB-PUB-080908-6
- mef2ca: (decreased volume) mef2ca<tn213/tn213> (TU) ZDB-PUB-131119-31
- ascc1: (myofibril disorganized) WT + MO1-ascc1 ZDB-PUB-160301-4; (neuromuscular junction decreased size) WT + MO1-ascc1 ZDB-PUB-160301-4
- fxr1: (myofibril irregular spatial pattern) WT + MO1-fxr1 ZDB-PUB-090807-7
- dnajb6b: (myofibril detached from vertical myoseptum) WT + MO1-dnajb6b ZDB-PUB-120730-12
- f11r.1: (refractivity) jam<tr254a/tr254a> ZDB-PUB-970210-34
- qkia: (malformed) qkia<t31954/t31954> ZDB-PUB-110429-22; (malformed) WT + MO1-qkia ZDB-PUB-110429-22
- setb: (medial region decreased amount) ia10Tg + MO3-setb ZDB-PUB-210708-2; (smoothened signaling pathway decreased process quality) ia10Tg + MO3-setb ZDB-PUB-210708-2
- selenon: (vacuolated) WT + MO1-selenon ZDB-PUB-061205-15; (disorganized) WT + MO1-selenon ZDB-PUB-061205-15; (vacuolated) WT + MO4-selenon ZDB-PUB-061205-15
- itga7: (muscle cell detached from myotome muscle tendon junction) WT + MO2-itga7 ZDB-PUB-121120-13; (skeletal muscle cell degenerate) itga7<mai18/mai18> ZDB-PUB-211130-12; (dystrophic) AB/TU + MO1-itga7 ZDB-PUB-131119-10
- col6a4b: (compartment boundary morphology) WT + MO1-col6a4b ZDB-PUB-150913-3
- mob4: (skeletal muscle myofibril disorganized) mob4<pc43/pc43> ZDB-PUB-220624-17; (skeletal muscle myofibril disorganized) mob4<pc43/pc43> (TU) ZDB-PUB-220624-17; (skeletal muscle myofibril disorganized) mob4<pc43/+>; mob4<pc44/+> (TU) ZDB-PUB-220624-17; 4 more
- appb: (increased width) WT + MO1-appb ZDB-PUB-090814-7
- kif7: (increased distribution) kif7<i271/i271>; i270Tg ZDB-PUB-140213-12; (fast muscle cell increased amount) WT + MO1-kif7 + MO2-kif7 ZDB-PUB-050119-2; (increased distribution) kif7<i271/i271> ZDB-PUB-140213-12; 2 more
- synpo2lb: (U-shaped) WT + MO1-synpo2lb ZDB-PUB-100317-14; (myofibril disorganized) WT + MO1-synpo2lb ZDB-PUB-100317-14; (actin filament absent) WT + MO1-synpo2lb ZDB-PUB-100317-14; 3 more
- unm_tb222c: (refractivity) unm_tb222c<tb222c/tb222c> ZDB-PUB-970210-34
- plxna3: (CaP motoneuron hypoplastic) WT + MO1-plxna3 ZDB-PUB-081217-16
- mibp2: (shape) WT + MO1-mibp2 + MO2-mibp2 ZDB-PUB-100625-14; (muscle tendon junction physical object quality) WT + MO1-mibp2 + MO2-mibp2 ZDB-PUB-100625-14; (increased amount) AB + MO1-mibp2 + MO2-mibp2 ZDB-PUB-160504-1; 8 more
- unm_tu254: (refractivity) unm_tu254<tu254/tu254> ZDB-PUB-970210-34
- lama4: (morphology) WT + MO1-lama4 ZDB-PUB-120807-39
- myo18b: (sarcomere absent) myo18b<to27c/to27c> (AB) ZDB-PUB-161124-8; (Z disc absent) myo18b<to27c/to27c> (AB) ZDB-PUB-161124-8; (striated muscle thin filament disoriented) myo18b<pc26/pc26>; pc21Tg ZDB-PUB-170121-6; 5 more
- myog: (skeletal muscle cell decreased amount) myog<kg128/kg128> (TL) ZDB-PUB-181014-2; (skeletal muscle tissue development decreased process quality) myog<kg125/kg125> (TL) ZDB-PUB-181014-2; (skeletal muscle cell decreased amount) myog<kg125/kg125> (TL) ZDB-PUB-181014-2; 5 more
- cct5: (skeletal muscle cell has fewer parts of type skeletal muscle cell skeletal muscle myofibril) cct5<tf212b/tf212b> ZDB-PUB-180111-12; (skeletal muscle contraction decreased magnitude) cct5<tf212b/tf212b> ZDB-PUB-180111-12; (degenerate) cct5<tf212b/tf212b> ZDB-PUB-970210-34; 3 more
- unm_tu238: (degenerate) unm_tu238<tu238/tu238> ZDB-PUB-970210-34; (refractivity) unm_tu238<tu238/tu238> ZDB-PUB-970210-34
- unm_tt254b: (refractivity) unm_tt254b<tt254b/tt254b> ZDB-PUB-970210-34
- tmod4: (skeletal muscle myofibril malformed) WT + MO1-tmod4 ZDB-PUB-141008-5; (skeletal muscle myofibril malformed) tmod4<pc20/pc20> ZDB-PUB-141008-5; (striated muscle thin filament disoriented) tmod4<pc20/pc20>; pc21Tg; pc22Tg ZDB-PUB-141008-5
- nrxn2a: (skeletal muscle cell disorganized) nrxn2a<ns15/ns15> ZDB-PUB-201208-31; (skeletal muscle cell decreased area) nrxn2a<ns15/ns15> ZDB-PUB-201208-31; (atrophied) nrxn2a<ns15/ns15> ZDB-PUB-201208-31

Further genes annotated to more specific terms (64):
comp, fut8a, scxb, megf10, dcc, grb2b, gmppb, elp3, obscnb, sulf1, arhgef28a, uox, plod2, disp1, noto, chodl, tbcd, lama1, b3galnt2, ambra1a, doc, ntn1a, bmp6, nr3c1, ambra1b,
las1l, ext2, chrd, ripor2, tbxta, thsd7aa, lurap1, hdac3, ptger3, adarb1a, mafba, atoh8, mef2aa, phf8, sh3pxd2b, cacnb1, cav1, mir126a, her7, greb1, insm1a, sil1, shha, dharma, tpm3,
blzf1, adss1, actc1b, dzip1, nova2, apobec2a, prdm1a, tpcn1, gria2a, myo18ab, col2a1a, tp53, ctcf, myof
